phosphotransferase activity, for other substituted phosphate groups
Dictyostelium discoideum, Gene Ontology annotations

Catalysis of the transfer of a substituted phosphate group, other than diphosphate or nucleotidyl residues, from one compound (donor) to a another (acceptor).

Identifier: GO:0016780
Parent terms: is a transferase activity, transferring phosphorus-containing groups
Child terms with annotated genes: UDP-N-acetylglucosamine-dolichyl-phosphate N-acetylglucosaminephosphotransferase activity (1); UDP-N-acetylglucosamine-lysosomal-enzyme N-acetylglucosaminephosphotransferase activity (1); holo-[acyl-carrier-protein] synthase activity (2); CDP-alcohol phosphatidyltransferase activity (3); phosphatidyltransferase activity (1); mannose-ethanolamine phosphotransferase activity (3); L-serine-phosphatidylethanolamine phosphatidyltransferase activity (1)
Aspect: molecular function
Evidence codes: IEA electronic annotation

Genes annotated directly: enables, IEA (6):
captB, alg7, captD, DDB_G0284857, captA, captC

Further genes annotated to more specific terms (9):
pgs1 pigO gpt1 DDB_G0275923 DDB_G0284687 pigN DDB_G0276251 pssA DDB_G0285927
